GO term: plasmid partitioning
Species: Nakaseomyces glabratus CBS 138
Database: Gene Ontology annotations
Description: Any process in which plasmids are segregated or distributed into daughter cells upon cell division.
Identifier: GO:0030541
Parent terms: is a plasmid maintenance
Aspect: biological process
Evidence codes: IMP mutant phenotype

Genes annotated directly (1):
- KRE29 (Smc5-Smc6 complex subunit KRE29): acts upstream of or within, IMP PMID:16775745
